Disease: Invasive Ductal Breast Carcinoma
Species: Homo sapiens
Database: DisGeNET, curated associations
UMLS: C1134719
Class: Neoplastic Process

Associated genes (11):
- ERBB2 (erb-b2 receptor tyrosine kinase 2): score 0.40; CTD; 1 papers
- CDH1 (cadherin 1): score 0.39; CTD; 2 papers
- PTGS2 (prostaglandin-endoperoxide synthase 2): score 0.37; CTD; 1 papers
- SMAD4 (SMAD family member 4): score 0.34; CTD; 1 papers
- BAG1 (BAG cochaperone 1): score 0.31; CTD; 1 papers
- SERPINB5 (serpin family B member 5): score 0.31; CTD; 1 papers
- SOD2 (superoxide dismutase 2): score 0.31; CTD; 1 papers
- ATF4 (activating transcription factor 4): score 0.30; CTD; 1 papers
- CLDN4 (claudin 4): score 0.30; CTD; 1 papers
- PTGER1 (prostaglandin E receptor 1): score 0.30; CTD; 1 papers
- NHERF1 (NHERF family PDZ scaffold protein 1): score 0.30; CTD; 1 papers
